# triglyceride binding

Organism: Bos taurus
Source: Gene Ontology annotations
Aspect: molecular function
Evidence codes: IEA electronic annotation; ISS sequence or structural similarity; NAS non-traceable author statement

Binding to a triester of glycerol.

Genes annotated directly (3):
- APOA2 (apolipoprotein A2): enables, NAS PMID:9538260
- FITM2 (fat storage inducing transmembrane protein 2): enables, ISS; IEA
- FITM1 (fat storage inducing transmembrane protein 1): enables, ISS; IEA

Identifier: GO:0017129
Synonyms: triacylglycerol binding
Parent terms: is a lipid binding
